Relations of Homo sapiens ASCC1 in curated interaction databases, through Pathway Commons

ASCC1 interacts with ALKBH3 (IntAct/BioGRID) [PMID 26186194, 28514442, 33961781]; ASCC2 (IntAct/BioGRID/HPRD) [PMID 12077347, 26186194, 26924529, 28514442, 29997253, 32099016 and 1 more]; ASCC3 (IntAct/BioGRID/HPRD) [PMID 12077347, 26186194, 28514442, 29997253, 32099016, 33961781]; AURKA (IntAct/BioGRID) [PMID 26496610]; AZGP1 (BioGRID) [PMID 33961781]; BRPF3 (BioGRID) [PMID 31753913]; C3 (IntAct/BioGRID) [PMID 26186194, 28514442, 33961781]; CALML5 (IntAct/BioGRID) [PMID 26186194, 28514442]; CD74 (IntAct/BioGRID) [PMID 30833792]; CEP43 (IntAct/BioGRID) [PMID 26496610]; CGAS (BioGRID) [PMID 30471916]; CLEC16A (BioGRID) [PMID 36538041]; CPA4 (IntAct/BioGRID) [PMID 26186194, 28514442, 33961781]; CSNK2A2 (IntAct/BioGRID) [PMID 26496610]; CSRP1 (BioGRID) [PMID 26924529]; DNAJA2 (BioGRID) [PMID 33957083]; EIF3B (BioGRID) [PMID 35271311]; EIF4A1 (BioGRID) [PMID 35271311]; ELAVL1 (BioGRID) [PMID 19322201]; EP300 (BioGRID) [PMID 25219498]; ESR1 (IntAct/BioGRID) [PMID 25219498, 31527615]; ESR2 (BioGRID) [PMID 29509190]; FBXW7 (BioGRID) [PMID 33658012]; FGB (IntAct/BioGRID) [PMID 26186194, 28514442, 33961781]; FGG (IntAct/BioGRID) [PMID 26186194, 28514442, 33961781].
ASCC1 interacts with FOXA1 (BioGRID) [PMID 30572598]; FZR1 (BioGRID) [PMID 33306668]; GSPT1 (BioGRID) [PMID 35271311]; IGHG1 (IntAct) [PMID 28514442]; IGHG2 (IntAct) [PMID 28514442]; IGKC (IntAct) [PMID 28514442]; IGLL5 (IntAct/BioGRID) [PMID 26186194, 28514442, 33961781]; MIB1 (BioGRID) [PMID 31462741]; MKRN2 (BioGRID) [PMID 29395067]; NAA38 (IntAct) [PMID 25416956]; NCOA1 (BioGRID) [PMID 25219498]; NCOA6 (BioGRID) [PMID 10567404]; NFX1 (BioGRID) [PMID 31059266]; OGT (BioGRID) [PMID 32994395]; PAIP1 (BioGRID) [PMID 29395067]; PLEKHA4 (BioGRID) [PMID 31091453]; PNMA2 (IntAct/BioGRID) [PMID 26186194, 28514442, 33961781]; PPP2R5A (BioGRID) [PMID 26186194, 28514442, 33961781]; PPP2R5B (BioGRID) [PMID 26186194, 28514442, 33961781]; PRPF8 (BioGRID) [PMID 29997253]; PSMD10 (BioGRID) [PMID 26186194, 28514442]; PSPC1 (BioGRID) [PMID 35271311]; RACK1 (BioGRID) [PMID 35271311]; RECQL4 (BioGRID) [PMID 29229926]; RPS11 (BioGRID) [PMID 35271311].
ASCC1 interacts with RPS16 (BioGRID) [PMID 35271311]; SERPINB3 (IntAct/BioGRID) [PMID 26186194, 28514442, 33961781]; SERPINB4 (IntAct/BioGRID) [PMID 28514442, 33961781]; SKA1 (IntAct/BioGRID) [PMID 26496610]; SMAD3 (IntAct/BioGRID) [PMID 26496610]; SMC6 (IntAct/BioGRID) [PMID 26496610]; SOD1 (IntAct/BioGRID) [PMID 26496610]; SRP9 (BioGRID) [PMID 35271311]; STAU1 (BioGRID) [PMID 29395067, 36232890]; TDRD3 (BioGRID) [PMID 29395067]; TRAF2 (IntAct/BioGRID) [PMID 25416956, 32296183]; TRAF3 (IntAct/BioGRID) [PMID 32296183]; TRIM56 (BioGRID) [PMID 29395067]; TRIM67 (BioGRID) [PMID 36215168]; TRIP4 (IntAct/BioGRID/HPRD) [PMID 12077347, 26186194, 26924529, 27684187, 28514442, 32099016 and 1 more]; UFSP2 (BioGRID) [PMID 25219498]; XPO1 (BioGRID) [PMID 26673895].
ASCC1 is in a complex with ASCC2 (IntAct/CORUM) [PMID 12077347, 14681455, 29997253]; ASCC3 (IntAct/CORUM) [PMID 12077347, 14681455, 29997253]; TRIP4 (CORUM) [PMID 12077347].